Organism: Mus musculus
Source: Enrichr library MGI Mammalian Phenotype Level 4 2024
Set type: genes associated with a phenotype
Resource: http://www.informatics.jax.org/

Genes (32):
- Oat (ornithine aminotransferase)
- Mybpc3 (myosin binding protein C, cardiac)
- Prkab1 (protein kinase, AMP-activated, beta 1 non-catalytic subunit)
- SLCO1B1
- Cisd2 (CDGSH iron sulfur domain 2)
- Strbp (spermatid perinuclear RNA binding protein)
- Izumo1r (IZUMO1 receptor, JUNO)
- Nrgn (neurogranin)
- Col1a2 (collagen, type I, alpha 2)
- Fkbp10 (FK506 binding protein 10)
- Gimap6 (GTPase, IMAP family member 6)
- Pitx3 (paired-like homeodomain transcription factor 3)
- Fbn2 (fibrillin 2)
- Mib2 (mindbomb E3 ubiquitin protein ligase 2)
- Sytl1 (synaptotagmin-like 1)
- Hr (Hr, lysine demethylase and nuclear receptor corepressor)
- Wbp2 (WW domain binding protein 2)
- Col4a3 (collagen, type IV, alpha 3)
- Cyba (cytochrome b-245, alpha polypeptide)
- Nfkb1 (nuclear factor of kappa light polypeptide gene enhancer in B cells 1, p105)
- Nsun2 (NOL1/NOP2/Sun domain family member 2)
- Cpa1 (carboxypeptidase A1, pancreatic)
- Slc38a10 (solute carrier family 38, member 10)
- Chd9 (chromodomain helicase DNA binding protein 9)
- Gna11 (guanine nucleotide binding protein, alpha 11)
- Ush1c (USH1 protein network component harmonin)
- Wac (WW domain containing adaptor with coiled-coil)
- Wdr45 (WD repeat domain 45)
- Sfpq (splicing factor proline/glutamine rich (polypyrimidine tract binding protein associated))
- Duoxa2 (dual oxidase maturation factor 2)
- Gdap2 (ganglioside-induced differentiation-associated-protein 2)
- Relb (Relb proto-oncogene, NFKB subunit)

Set: Decreased Circulating Amylase Level MP:0008805
